Organism: Homo sapiens
Source: Comparative Toxicogenomics Database

Marker or mechanism genes (4):
- SMAD6 (SMAD family member 6): PMID 30455415
- ROBO4 (roundabout guidance receptor 4): PMID 30455415
- MGP (matrix Gla protein): PMID 19350115
- NOTCH1 (notch receptor 1): PMID 30455415

Disease: Bicuspid Aortic Valve Disease
Identifier: MESH:D000082882
